Relations of Homo sapiens GLRX in curated interaction databases, through Pathway Commons

GLRX interacts with AQP5 (IntAct/BioGRID) [PMID 21988832]; ASNS (BioGRID) [PMID 26344197]; ATF2 (BIND) [PMID 15546613]; ATP7A (BioGRID) [PMID 16884690]; ATP7B (BioGRID) [PMID 16884690]; CASP3 (IntAct/BioGRID) [PMID 21988832]; CBX4 (BioGRID) [PMID 21288202]; CCDC18 (BioGRID) [PMID 33961781]; CDC6 (BIND) [PMID 16109380]; CFAP298 (IntAct/BioGRID) [PMID 26186194, 28514442, 33961781]; CHURC1 (BioGRID) [PMID 33961781]; COP1 (BioGRID) [PMID 37689310]; CSNK2A1 (BIND) [PMID 15893730]; CSNK2B (BIND) [PMID 15893730]; CTDP1 (BIND) [PMID 15893730]; DET1 (BioGRID) [PMID 37689310]; DR1 (BIND) [PMID 15893730]; DRAP1 (BIND) [PMID 15893730]; E2F1 (BIND) [PMID 15706352]; E2F2 (BIND) [PMID 15706352]; E2F3 (BIND) [PMID 15706352]; E2F4 (BIND) [PMID 11799067, 15525513, 15706352, 15782160]; ERCC3 (BIND) [PMID 15893730]; EVA1C (BioGRID) [PMID 33961781]; FOXM1 (BIND) [PMID 15654331].
GLRX interacts with GOT2 (IntAct/BioGRID) [PMID 21900206]; GTF2F1 (BIND) [PMID 15893730]; HPRT1 (BioGRID) [PMID 33961781]; HTRA4 (IntAct/BioGRID) [PMID 31470122]; INS (BioGRID) [PMID 32457219]; JUN (BIND) [PMID 15546613]; KDM5A (BIND) [PMID 15949438]; KYNU (BioGRID) [PMID 26344197]; LTF (BioGRID) [PMID 33961781]; MAD2L2 (IntAct/BioGRID) [PMID 29656893]; MAP3K5 (BIND/BioGRID/HPRD) [PMID 12244106]; MCM2 (BioGRID) [PMID 25963833]; MCM5 (BIND) [PMID 16109380]; MDH1 (BioGRID) [PMID 26344197]; MED23 (BIND) [PMID 15893730]; MMP23B (IntAct/BioGRID) [PMID 21988832]; MTAP (BioGRID) [PMID 26344197]; MYC (BIND) [PMID 15944709]; NBR1 (BioGRID) [PMID 33545068]; NFIC (HPRD) [PMID 9417094]; NHLRC2 (BioGRID) [PMID 31594818]; NIT1 (BioGRID) [PMID 26344197]; NUP35 (BioGRID) [PMID 32344865]; OR2A4 (BioGRID) [PMID 33961781]; ORC1 (BIND) [PMID 16109380].
GLRX interacts with ORC2 (BIND) [PMID 16109380]; ORC4 (BIND) [PMID 16109380]; PIAS3 (BioGRID) [PMID 21288202]; POLR2A (BIND) [PMID 15899964]; POLR2D (BIND) [PMID 15893730]; PPIB (BioGRID) [PMID 33961781]; PTPN1 (HPRD) [PMID 10350489]; RANBP9 (IntAct) [PMID 18555800]; RB1 (BIND) [PMID 15949438]; RBL2 (BIND) [PMID 15525513, 15949438]; RHOBTB1 (BIND) [PMID 15949438]; RIGI (BioGRID) [PMID 32513696]; SCCPDH (BioGRID) [PMID 26344197]; SOD1 (BioGRID) [PMID 26344197]; SOX2 (BioGRID) [PMID 34732716]; STAT5A (BIND) [PMID 15735688]; SUB1 (BIND) [PMID 15893730]; TAF1 (BIND) [PMID 15899964]; TAGLN (IntAct) [PMID 32774160]; TBP (BIND) [PMID 15893730]; TKT (BioGRID) [PMID 26344197]; TKTL2 (BioGRID) [PMID 26344197]; TPR (BioGRID) [PMID 26344197]; TRAP1 (BioGRID) [PMID 26344197]; TRIM25 (BioGRID) [PMID 29117863].
GLRX interacts with TRIM62 (IntAct/BioGRID) [PMID 32296183]; UBE2I (BioGRID) [PMID 21288202]; WDR53 (BioGRID) [PMID 37689310]; ZRANB1 (BioGRID) [PMID 35944360].